H3K4me3_Brain Cingulate Gyrus (part 1 of 2)
Homo sapiens, Harmonizome dataset Roadmap Epigenomics Histone Modification Site Profiles

Set type: histone modification site profile
Association: gene-histone modification site profile associations by modification of histone near gene in cell or tissue
Measurement: histone DNA-binding by ChIP-seq

Genes (5972):
ETAA1, GLRB, FOXG1, SLC8A1, SMIM20, ENTPD2, GNAL, ZNF629, HES1, ARHGEF10L, MYO6, BCL2L12, LRIG2, BTBD7, NOP10, MPND, CCDC6, SLC6A7, KIAA0232, SEMA4F, FOXI2, JARID2, CCNB2, TRMT13, CLCC1,
RPL32, C5orf63, LMAN1, GRK6, ANPEP, ARMC2, MCOLN1, LYPLA1, NALF2, ATE1, ACTA2, PRMT9, ZNF653, TTLL3, EXOC3-AS1, ELOF1, RUFY4, ROCK1P1, PPCDC, KAT5, GEMIN6, TUBGCP3, LINC00240, SFMBT1, PCDHGA11,
C11orf65, RBMS3, SPHK1, COA8, MEAF6, TMEM53, FYTTD1, NRK, TENT5C, GPR150, SLC67A2, TMEM50B, ZNF75D, HMGA2, TIMM9, SNORD55, S100A1, KIF16B, ST3GAL3, METTL2B, MSTO2P, TNC, OXSM, PLA2G4A, MYCBP,
THOC1, CFAP44, SORCS3, TLCD1, ZNF630, POLR2I, MAPK9, RPL26L1, MACROD1, YJU2, ATP6V0A2, LYSMD3, NUBP2, ZFYVE9, CFAP90, RPA1, TRIM71, ZRANB2-AS1, FAM20B, VSTM4, ZNF215, TMEM161A, LAMA3, VDR, P2RY2,
SUOX, NXT1, MANBA, EZH1, CORO2B, CFAP418, PTPN23, ZNF133, BMP3, EPHX3, ZDBF2, SSR1, MYNN, ZNF438, SLC25A14, RPL21, WBP1L, CDCA7, PON2, ARFIP1, CCDC170, SNCB, NUBP1, SKIC8, RHBDD1,
LTBP3, PRDM6, ME1, NBPF1, FAM222B, ZFP1, IQGAP3, PKN3, CNST, PCNP, SUGP1, ANKRD36, DYM, LIPG, EMC8, FBXO45, GJC3, BTN3A1, GALNT3, PRDM10, BCAM, EML6, HEXA-AS1, SPINT1, CCDC157,
TMEM60, CYSTM1, NMT1, SURF6, RASA2, LINC00485, NKAPD1, ZNF799, MATN3, THG1L, DEDD, RNF207, VCF2, ZNF414, MCM8, TSC2, SCLY, CGGBP1, PMF1-BGLAP, OSGIN1, PPOX, CDK1, ACSL1, RTN4RL2, ORC4,
HTT-AS, PRDM5, ZNF81, YPEL3, CLCN2, SETD4, C1QL4, ERMAP, RAB22A, ADRA2C, ADAMTSL4, PRORP, LNPK, ADAM9, TUBGCP5, KIF27, CERKL, CDCA4, ANO10, NCAPD2, CCDC140, ZFAND1, NCLN, UVSSA, TOM1L1,
ZHX1-C8orf76, NKX3-1, WASHC3, STK40, ZNF761, HOXA13, SSBP1, YDJC, ZNF229, IK, MIR4260, BMS1, PPARA, TRNAU1AP, COL13A1, EIF4EBP3, MED25, ZNF285, NRDC, TWF1, RAB5A, MIR1292, RET, PMS2, CPED1,
KCNJ12, SPIN2B, RNF25, LHCGR, SLFN12L, LINC00235, JPH1, ZNF468, TLR10, TBX21, DNAH6, LMBR1, ABHD17B, POLDIP2, LGALS8-AS1, RAB4B-EGLN2, RAD51, LMF1, MINAR1, SHFL, INVS, SLC16A6, ENKD1, AREL1, ZNF141,
SULF1, SUSD4, RBM12B-AS1, RPL27, ATXN1L, BIK, CHCHD1, VBP1, PPFIA3, CEP20, ZBTB37, PRELID2, COPB1, NPRL3, MIR219B, SLC2A4, ABCB7, COL14A1, TMEM61, UMPS, PEMT, HMCES, OXCT1, ARL16, ZNF324,
KIAA1217, INTS11, LOC148413, CRACR2A, MRPS15, GBA1LP, FPGS, HEATR1, CEP19, CCDC24, MEF2B, MRPL20, STON1-GTF2A1L, TAF6L, ABHD3, TSPAN17, DUS3L, ELMOD2, TRMT10C, MIF4GD, DHDH, RMI2, COX4I1, WDR3, SETDB2,
REM2, CPSF7, DISP1, RUNDC3B, PUM3, FAM151B, LMNTD1, CHAF1A, EREG, TRIM23, SERPING1, FGF22, TMEM181, FAP, WARS2, IMMP1L, HEXD, CCDC7, PYGO2, SARS2, NDUFA12, SLA, MCM3, TMEM38B, HAAO,
CBFA2T2, DROSHA, OPA1, CREB3L4, DOCK6, RBM8A, ADK, CCNA1, ECI2, DYNLT2B, MEX3A, LTBP1, HES6, SYNCRIP, SLC25A43, GMNC, RAB3GAP2, NFATC3, CMYA5, TBC1D22B, DBR1, SEC61A2, SDF2L1, RALGAPB, SRSF12,
ADAMTS20, PCDHB6, MCM4, DELE1, LOC100287944, TMEM59L, RCC1L, DRAXIN, SDHD, HPS5, ZNF789, BUB1, LOC100287042, PRPF31, IFT38, MRPL49, XPO5, PCLAF, DIPK1C, DYNC2LI1, DPH2, DPP9, SYNE3, HAND1, CEP76,
ADAMTS10, FKBP15, EMC3, SENP7, ENY2, SLC29A2, RBBP9, ZNF519, KIF17, LOC100289561, CTU1, ABCA6, PRKAG2, SMIM10, SCRT2, BDKRB2, GINS3, NR2C2, SLEAR, TRAPPC8, TOR4A, CLUHP3, TAF3, CDKN1B, LIMS2,
C7orf57, ASPM, RANGAP1, FAM131C, JAZF1-AS1, DDX11, LINC00339, SCML4, MED26, AQP3, LOC100288974, TFB2M, RTTN, GIMAP7, RCOR1, PRSS3, TRAPPC11, CCDC85B, RNF152, COX20, CCDC169-SOHLH2, SLC25A45, PPIL6, IFT70B, STARD10,
EIF1AY, HELB, MLNR, URB1, CD40, MZF1, VIRMA, HDAC8, SELENOF, PNPO, SKP2, RNASEH1, KRIT1, BRD9, WDR35, PTRH1, CIMIP2B, ALG12, RNF32, JUNB, STYXL1, ELMOD3, CBLN1, GTF3C2, MIR4645,
RABEPK, SLC25A53, SCML1, RPS6KL1, MGC2889, SLC31A1, NXPH4, NIBAN1, VPS4B, TCEAL2, PIDD1, CATIP, PRORSD1P, MNX1, ZFC3H1, PSMD2, AP1G2, TBC1D23, TAMM41, MELTF, NEMP1, SWAP70, TRIM41, TAF13, POLR1D,
CYP2R1, UFL1, FBF1, STEAP1B, ZNF569, DARS1, IFT74, PLA2G6, PLEKHA5, LDHC, AVEN, NSMCE1, LOC730102, XRCC5, ICOSLG, UTS2B, TBX6, SLC52A2, TMEM100, PRELID3B, CIBAR1-DT, ARID4B, MIR3131, OXNAD1, MYO7A,
MRPL15, ABCB8, NEDD1, UBE2C, ZNF778, MAEA, ODC1, PARP2, COL21A1, ZNF112, ZSCAN25, FBLIM1, EME1, RBMX2, TIMELESS, RPL35A, CLPSL2, FLCN, NUFIP1, FUCA1, TDRP, DUSP28, ZNF845, RANBP10, CYP4F11,
IWS1, ANAPC1, CCDC83, TMEM229B, RHCG, C19orf25, ZSCAN20, MIR4638, FAM117A, EIF3F, ERP44, CYB5B, CRYBA2, TRMO, NDUFAF1, SPG11, TFG, PEX3, ATAD2B, GOLT1B, AK8, ZNF768, TRIM67, KIN, EFCAB12,
SPC25, INTS10, PAN3-AS1, ZNF160, JRKL, TSLIG3C, SNORD25, ATP10D, LPP-AS2, SEPTIN7P2, RTN4IP1, HSPA12A, PCED1A, TOM1L2, BOD1L1, C19orf44, DHRS7B, CHAF1B, ARV1, DMC1, LOC100134868, MAGI3, CARTPT, AIFM2, TDRKH,
SLC37A2, ARHGAP5, PRH1-PRR4, WASH2P, TIMM10, PRKRIP1, EIF5, CDK5RAP3, LRSAM1, MTX2, SNAPC5, BTBD2, LOC100131691, SLC30A9, LOC392232, PXYLP1, ATP9B, RIC8B, RSU1, RBM10, MTA3, ORAI1, JMJD1C, RBAK-RBAKDN, GPATCH4,
EFEMP2, DLX6, RNF24, GUSBP4, SREK1IP1, PATJ, PDHA1, ZSCAN2, LTB4R, GIMAP2, CEBPZ, LOC100131347, HDAC9, TIRAP, SNORA6, CHMP6, SIRAL1, ZNF677, FARSB, INSM2, PPIL3, PDZD9, MIR1258, SPSB2, LYRM9,
RAP2C, KRAS, SLC25A27, LOC100289361, ADAMTS3, UTP6, ASCL1, CTDSPL, MAPKAPK5, TOX4, SLC22A17, ATF1, SKA3, C16orf95, TBL3, GCOM1, EGFLAM, PARD6G, DLL4, LOC100379224, SAR1A, BTC, MMP24, RANBP17, STXBP6,
SDHAP1, SNORD54, ZPBP, MBOAT7, LINC00574, CEP15, ESS2, CILP2, YAE1, ENPP2, GSTCD, NECAB2, ABHD18, ZNF284, ERVK13-1, RBMS1, HORMAD2, TMEM196, HIGD2A, LAMP1, COA4, XIAP, SLC30A6, APTX, GTF2F1,
C8orf33, SLC19A2, SEPT5-GP1BB, KCNH8, ZNF202, RNU11, ZNF600, CSPG4, ANXA4, PTGDS, ACTL6A, LOC389705, LIPA, SMC1B, ZNF461, MED8, RPL12, TRMT44, MANEAL, ESX1, CC2D1A, MPHOSPH6, CCL2, KCTD21, CFDP1,
MIDEAS, KLHL18, SPRYD7, DTX3, FTO, TMEM217, DUSP14, TEKT1, RPS6KA6, CPTP, EXTL3, ITGB4, PPP1R35, FRA10AC1, COG4, ABHD14A, SGCE, RAD18, U2AF1, DKC1, CAP2, RNF34, MRPL16, CTHRC1, CENPW,
FAM184A, CCN5, DMXL1, CFAP126, PWWP2B, EFNB3, DDB2, POU2AF3, CXCL1, SNORD50A, TAF5, GTPBP10, PDZD11, UBE2S, LAMTOR5, LPIN1, EIF3I, DRC5, EDEM2, C22orf39, CCNE1, DCAF12L2, RAD21L1, ASXL2, GOSR1,
LOC644145, AARS2, MRPS2, IPO9, FAM217B, TEKT3, BBS12, MRPL19, ZSCAN22, DENND6B, PUS1, NPPC, JAGN1, COG3, ZNF473CR, MIR4429, DECR1, KAZALD1, RABIF, MIR3621, AFF4, TMED3, CDC23, JAKMIP1, HELLS,
CNTN4, PAXX, RPL26, CCNA2, MIR4741, SSTR4, CCDC134, FBN2, FANCE, NEU1, VTRNA2-1, LETMD1, CCDC14, PGM3, GBGT1, MED20, AFG3L2, MYOZ2, KBTBD4, SLC35A4, RPL7A, CNR1, PCDHB15, ATG10, UBALD1,
GBX1, RBM42, NME1, PRPF40B, LYRM1, UPK3A, GEN1, HNRNPA1, TMEM106B, HRH3, SYNDIG1L, STK32A, CCDC138, LRIF1, DPY19L2P4, LOC100129620, DNAAF4-CCPG1, FSIP1, ASCC1, CCDC144BP, SMG1, ARL2BP, MBTD1, GPR52, BCS1L,
MTHFD2L, SWSAP1, SKA1, SMNDC1, ART5, TMEM132E, ACOT8, COXFA4L2, MATK, MRPS22, SLC7A6, TECPR1, ZNF16, ZNF397, RECQL5, CITED4, ZNG1B, REEP3, DCUN1D1, RENBP, RBP7, EDA, FYCO1, KNSTRN, QRFPR,
KCTD18, EIF3K, DNAH12, NSUN2, CDC37, JHY, TMEM52, FAF1, CRIPT, ENGASE, TSG101, MRPS18C, FGF5, SLMO2-ATP5E, H3-3A, RNF157, ZNF658, KCTD13, RAB19, ZNF204P, WNT6, MIR210, CDC42BPB, SGSM3, GSTM2,
SPEF2, HADHB, DNAAF3, RCSD1, ALX1, SUMO2, NPBWR1, PHC1, XRN2, UBXN8, COL4A3, LRRIQ3, SYNRG, MICOS10, POU4F2, C10orf53, BOLA1, MRTFB, ZMYND10, AK9, CLTCL1, RNF139, ERCC2, PDGFA, YIPF1,
ETFDH, BRF2, GALC, ONECUT1, DRC7, EIF2AK3, RO60, ATP6V0D1, RBAK, NUF2, NDOR1, MED24, PLK1, SEPHS1, KPNA5, GIPC1, ABLIM2, KCTD9, BICDL1, DACH2, TMEM208, FAF2, CPNE7, SRPK2, LINC02716,
SLC38A3, PRKAA1, CAMTA2, NIPSNAP3B, GMPPA, ZCCHC17, WWC2-AS2, NCMAP, CDKAL1, ZNF506, TMEM150A, TLR2, NICN1, ANKRD49, ACAD10, TTYH3, RHPN1, SNAPC3, RRN3P2, CCDC107, COL4A4, SPATA32, SRFBP1, VKORC1L1, CASP6,
CYC1, ZNRF2, SLC25A46, BATF2, HCRTR1, TMEM33, IFT52, KCNJ4, RARS1, FASTK, BEND6, STX16-NPEPL1, ZNF549, TMEM42, DUOXA1, ZHX2, MYO5A, INHBB, IFT80, EIF2B1, EML1, FASTKD4, PMF1, ISCU, ODR4,
SDK2, MRC2, GLB1L2, SURF4, PRMT7, ANAPC7, DEPDC1B, PPM1J, ARL1, PURG, RAB27B, PROK2, CCDC163, GLI3, GLRA2, C2CD4B, SRXN1, NEIL3, MOB3A, PCDHB11, CIMAP3, ODAD4, CRIP1, CXCL5, PTGER2,
TRAPPC1, MICOS13, PCDHB4, POLR3F, PACS1, MELTF-AS1, VPS26C, TBC1D24, CMSS1, SPCS1, FBXL18, EDC3, TIGD5, NOXA1, SLC49A3, EMILIN3, GARRE1, PCSK1, COPG2, ACRBP, PRKN, TCEAL3, ZNF252P-AS1, AIDA, LPAR3,
FN3KRP, CEP89, PEX26, HSD17B14, STON1, HPRT1, NDEL1, TPH2, YIPF3, MBD5, SQOR, SEC22C, QSOX1, WDR12, PACS2, RNU6ATAC, TMED1, POLR1A, B4GALT6, ZNF155, RNF216, DISP2, MAF1, POLH, MIER1,
GIPC2, EMBP1, ABT1, MRPS16, KCND3, SLC17A6, CRTAP, SF3A1, SPC24, CCKBR, MFAP3, CHMP1B, PDE8B, SCRN2, TOP2A, NUP85, LOC400548, PGAP3, CYB5A, ADAM32, UTP20, CALB1, STAG3L2, SSH3, U2SURP,
DEUP1, A4GALT, PHTF2, SSX2IP, ANKIB1, GPKOW, ASB16-AS1, COLGALT1, CHM, P4HA3, ILF2, MRPS12, GALR1, BORA, GMEB1, CD24, MRPL39, ATP6V1G2, RPL9, KCNJ5, MMAA, NRIP2, MYOT, HOXD9, ATF6B,
FANCI, IFI30, FAU, KIF4A, PANK1, ACCS, MIR4754, SPAG5, TMX2, TTK, ACVR2B, TRAK1, LOC100506023, TACR3, LOC100289230, DNTTIP2, CLCA4, TMEM253, ADCK1, SPATA7, USP46, UXT, HELZ2, RAB3A, NTF3,
UCHL5, MGMT, APOBEC3F, PAQR5, CNOT10, ZNF671, GALE, HYOU1, RAD54L, ZNF322, CCDC136, NLE1, PPP1R13B, SEPTIN10, ZBTB48, DDX59, SELENOK, DHX40, EML5, ZBTB20, ATAD5, TMEM87B, FHOD3, ELN, SLC35D4,
CRYGD, NELFB, COL5A1, PPP2R3C, GPR68, OTUD6B, HSD52, GTF3C3, PPP1R1C, SEMA6D, MTNR1B, RPL24, SBDSP1, TAF9B, LINC00324, CCNT2, CCT6A, CEP44, GPR25, WDR33, CMPK1, TXLNGY, HS3ST1, TRMT2A, ZNHIT1,
PDLIM3, BTF3L4, LACTB, CSRP2, SLC71A3P, ECRG4, TWSG1, VWA3B, SNF8, POC1A, ST20, HERC3, PSPH, MPI, CLASP2, LOX, SNORA57, MTF1, KDSR, LOC100132352, ZNF714, PCDHB3, ENTPD7, ZBTB45, SCML2,
SDHAP2, SEPSECS, TMEM135, DACT1, LOC100499489, NRBP2, SDHAP3, USP3, SNORA13, SELENOI, FBXO22, LOC100271832, SLC16A12, ROPN1L, CHRDL1, KIF9, ATP7B, TRIM6-TRIM34, CDC25A, GPR83, RXFP3, CHST15, TCEAL4, MAD2L1, DNAI4,
TIMM29, ALDH1B1, FBXO30, ADAM12, ZNF442, SLC2A8, ABCD1, DRD4, DNMT3B, ZC3H15, GCC2, ATG9A, ZBTB2, TMEM26, CFTR, TMEM232, NDUFB5, SPEG, PLGRKT, DCTPP1, CCNI2, SCYL3, TBC1D7, RMND5B, SMUG1,
TMEM219, ERGIC3, SNHG20, GTSE1-DT, TIPIN, LOC100130872, ALDH1A2, TSPAN9, AGPAT5, FMR1, TRAPPC13, NARS2, TPD52L2, OGFOD3, DNASE1L1, SLC25A5-AS1, NUCB2, PXDN, FAM24B, ZNF271P, NUP214, NPFFR2, RIIAD1, PDE9A, GPIHBP1,
MRPL27, FNBP1L, DNAH10, LINC00115, GTF2E2, TPR, CDK9, TPGS2, TWIST1, SSR4, RPS29, WBP11, TBCC, RHBG, PDE6D, INSR, NUDT1, LEPROTL1, AK3, LETM1, SGPL1, POP1, RIOK2, TWF2, PGBD2,
PABPC1, MCEE, LONP1, FES, BMPR1A, ZNF33A, HSBP1L1, OTUD4, LOC644554, RPS25, ZNF672, CC2D2B, INKA2, TRAPPC2L, RAB38, ARFGAP3, SREBF2, LSM14B, B4GALNT3, GALM, MSH2, MAGEH1, IRAK1, DTX3L, SRBD1,
NFRKB, ANKRD29, MANEA, ZCCHC7, NQO2, NUDT16L2P, CIDEB, GJD2, HTT, ZNF561, PROCR, BABAM2, WDR20, NIPAL3, PANK3, ZNF788P, ARHGEF18, CREG2, STAT6, LRRC23, CDK20, TMEM255B, SLC4A11, GPR143, CARMIL3,
PFDN1, PRELID3A, LOC645434, ANAPC15, TM6SF2, PXMP2, PSCA, ZNF485, BMAL2, CA13, KCNIP1, GLUD2, TEC, RHEBL1, ZNF69, SLX4, RAB27A, SNORA49, DSN1, SKIC3, CDC42BPG, ETNK2, BZW1, RFPL2, LDOC1,
WSB2, PSTPIP2, CRADD, MSH3, ZNF565, MTERF1, COX5A, TMEM9, DHODH, PPP2R5C, SLC71A1, ACTR6, SLC12A9, TTC17, EGFL6, CWF19L2, SERAC1, TMEM183BP, GTF2F2, PKP1, RELN, MIR3655, MSRB1, MYEF2, CDK2,
VWA8, TATDN1, NELFA, UAP1, STAG1, CYP4V2, TMEM167B, ZNF230, MT1A, CLOCK, ZNF76, DPY30, PARP14, WDR45, LTO1, SEMA3B, NECAP2, SLC25A12, PRSS54, PHETA1, MIIP, PPIF, TMEM106A, B4GALNT4, SLMAP,
RIPK3, BMS1P4, RIPK2, SHISA4, MCMDC2, DCHS1, TEP1, MTERF4, GAS2L3, MOCOS, EIF2B4, ARRDC1-AS1, CSNK1G1, HDAC11, TXNDC5, HTRA2, CZIB, VPS54, SCO1, SHROOM2, DDX41, ZNF784, ZNF254, EFCAB6, RUFY1,
VWCE, MRPL12, ZNF791, PATL1, SH2D4A, MYOM3, OPLAH, BRIX1, IRX3, ZNF706, KTN1, SNRPA, OPRK1, OSER1, MSTO1, RELL2, EXOSC6, TRAPPC10, CD300A, NBR1, ADAP2, GAL, TYROBP, ICAM2, ZNF513,
ZWINT, LRMDA, TRIM61, CCDC57, PEX39, POLR2D, SPTLC1, MATCAP2, NKAIN2, DNAI3, ISM2, FAM90A1, TMEM41B, LMNTD2, JAZF1, LOC100131655, NAA38, PIGY, ZNF660, MIR4634, DNAAF10, LINC00482, CFAP206, RERG, MGME1,
FMO2, AIMP2, TMEM250, LOC442497, APMAP, LOC653653, CCT5, KCNQ5, PFDN5, GRN, SLBP, PCDH8, SPSB4, PJA2, POLM, REEP4, SON, DCAF5, SNTG2, HOOK3, PREB, LOC642852, SLC16A2, TUBBP5, PLIN2,
ABHD14B, LOC644656, NOP16, TRMT6, PKN1, LRRC47, AMDHD1, ARSA, GPR179, DPP4, COXFA4L3, ZFP30, RCE1, PLPPR1, ZNF490, ATOSA, C6orf118, CD320, FARS2, QTRT2, SLC19A1, FASTKD3, TMEM67, NINL, TTLL1,
CHST14, TCF3, HYKK, NDUFAF2, TMC7, RAET1G, EXT2, C9orf78, FBP1, NTHL1, PRDX6, CACNA2D4, VWDE, PFKFB4, POC5, ASAH2B, IL3RA, IFT81, ZNF337, NEURL2, EEF1AKMT1, ANLN, TRPM7, MORN5, PIP5KL1,
CENPA, AKAP1, CNOT9, CHST6, TMEM45A, ZMAT5, XRCC1, ZNF846, CDK19, CYRIA, PIK3CG, VMO1, MARCHF2, SETMAR, KLRG2, ATP6V1G1, CEP63, KDM2A, GFM1, QTGAL, PARD6B, GRM2, GTF2E1, ACLY, BCDIN3D,
CKAP4, COL4A2, ACOT1, RPPH1, RBM47, USO1, ZSCAN12P1, ADAMTS6, ZNF566, MLPH, CDHR1, HTR6, DORIP1, LYRM2, FBXO5, HEXA, RAP1GAP2, MMP15, DHRS7, HEBP1, GAMT, PHOSPHO2-KLHL23, CA12, NPY, NDST2,
RAB20, CPSF4, DNAI7, POLR3B, MAN2B2, SHQ1, INAVA, MED30, LAMTOR4, ASCC3, SNX4, HEBP2, PRPF3, DARS2, DHX35, SMO, TBC1D8, PDCD2, TBC1D32, AP3S2, ZNF219, AQP4-AS1, ZNF331, CR1, UBE3B,
GLIPR1L1, APBA1, BBOF1, SNRPA1, XRCC4, KICS2, MXD4, CTH, CFAP69, LOC389332, SH3RF2, MALT1, FAAP100, BTN2A3P, MED4, NEK4, WDR93, PLAGL1, SLC18A2, NAF1, ANKRD18DP, MIR641, RUVBL1, SLC35A1, LY6E,
CLNS1A, FLJ16779, CIBAR1, LRRC14, LOC284798, LINC00652, GEMIN4, FIZ1, MIR4453, LOC100268168, DUSP12, PLPPR5, UBA6, AKAP7, COQ5, METAP1, NLN, VWA2, TBCK, MTFR2, TAB2, TXLNB, CCDC122, ZNF816-ZNF321P, MVD,
WDFY3-AS2, MBD3, PRDM14, SOX9, WASHC2A, LACTB2, VCPKMT, NDUFAF3, DNAJC11, NAT16, FIG4, CEP68, MRPS23, MTX3, OTUB2, ZNF487, USP27X, NMNAT1, EPHA10, AARSD1, APBA3, NOP14, KCNC3, CDYL2, STPG2,
PTPA, ADGRG6, TCF20, IKBKG, TMEM44, CDH24, SFR1, IL15, TBC1D2, SAYSD1, SLC25A21, AFAP1L1, C3orf38, ACVR1, LOC647323, WNT10A, GALNT5, NUP205, REM1, ZNF700, PEX1, DNAJC13, LOC100130298, DERA, ZNF286B,
LGR5, ZNF525, FKTN, MIR320A, VMP1, SYT10, CFL1P1, ETV4, USF3, WASF2, COQ10B, ZNF354C, ECD, ERICH1, MIR564, THOC3, MIR210HG, SUMO1, IKZF1, IL1RAPL2, DNAAF19, ANKRD36B, ZNF790, DHRS1, ARL6,
POM121, ATG4B, TPM2, ESRRG, KRT18, DNMT3A, CSGALNACT2, METTL18, TMEM215, STRN, MCRIP1, ADAM17, RNF185, PSMC4, HENMT1, AP3S1, AEBP1, C14orf119, PRXL2C, MPHOSPH10, CAB39L, NDUFS8, MIPEP, PRMT5, FAM89A,
SNX17, PAH, H4C8, IDI1, ORAI3, PPID, BYSL, SHOX2, MFN1, MCPH1, MTIF2, SETD5, TNFRSF19, ATP5F1C, TRAP1, UST, FBL, BROX, TRMT61A, RAD51AP2, GABRE, HOXD1, KPNA4, DOCK1, LOC439994,
SNORA21, SS18, ITGB1BP1, CATSPERZ, SLC17A5, RNPS1, TRHDE, INPP1, RBM11, LOC389765, ACTR3C, HHIPL1, LOC728739, SLC5A6, TMEM132D, SPRING1, CLPTM1L, SNRPD1, APLF, TM2D1, FAHD1, KPNA2, XRCC6, PMS2P4, WFS1,
TXNDC9, SAMM50, WASHC2C, ACO1, CLASP1, CELSR3, DUSP2, ABR, CDC37L1, KCNA4, GSS, FBXO16, KPNB1, AXDND1, PLBD1, L3MBTL1, CASC15, PSMD13, GTF2H2C, NAXE, GRIP1, HDHD2, ZNF354A, ZKSCAN8, FOXJ1,
SLC35E1, GRHL1, RASSF7, SEH1L, PON3, METTL1, ANXA2, GALNT13, MED19, ARHGAP6, PIK3R2, PPAT, NID2, HAT1, CP, OSTC, NXF1, CSTF2, TRIM58, EXOSC3, SCUBE2, HSD17B7P2, ARID3B, GFER, TMEM120A,
CNDP1, MNS1, ZNF300P1, RFC5, SEMA5B, MIR577, PRIM2, INTS15, DENND1C, SELENOO, RBPMS2, HOMER3, SLC38A11, LIMK2, YPEL2, RANBP2, LTBR, TPTEP1, HERC5, NUDT9, ZNF670, ZNF726, COL11A1, LOC100630923, SPIN4,
RABL2B, TIGD6, PCBD2, CHST13, AP1AR, DLC1, LOC730101, YBX3P1, TSNAX-DISC1, MIR484, MYOM1, KMT2C, SELENBP1, SNORA61, THBS4, VSIG10, BDP1, ZFPM2, VPS13A, DYNC2I2, CHAC2, BMP8A, SIKE1, NEK9, DTX1,
GDF5, GALNT17, DNAJC10, THYN1, CNIH1, TUBB6, RABGAP1L, NPC2, COX18, ZNF697, ASF1B, MIR4469, HARBI1, LOC100506804, METTL27, SLC38A12, BCAS2, KANK1, SHANK3, MIR31HG, MRPL11, FAM50B, PDSS1, MZT2B, NR2F6,
WDR38, LARS2, SLC24A3, SNORD59A, BLOC1S3, MAGED1, GOLPH3L, H3P6, BLZF1, FUBP3, EEF2KMT, PCMTD1, MGC72080, GFOD2, TANGO6, MPV17L2, ALYREF, SKOR1, ARHGAP19-SLIT1, UPF3B, TRIM66, NRARP, AGO2, RRP1, SNORD50B,
MRGBP, PRKAB2, TMCO4, GLT8D1, ECSIT, NMBR, TEX264, COMMD4, L2HGDH, RNF38, HLA-DRB5, HSPG2, PIH1D2, PELI2, FAM162A, CCNJ, RPS6KB1, NWD1, PGS1, NRM, TMED4, CCDC74A, CCT2, FANCM, TTC4,
TYMSOS, SLC25A23, TIFA, CTC1, POLE, FAXC, DOLK, RPS28, ZFAT, CAMK2N2, LINC00092, MRPS27, PCNX2, NUB1, TCF24, ZNF121, PRSS12, GALNTL6, ATP23, TMX4, ACADL, ENPEP, GTF2H3, KPTN, SLIRP,
STAR, RNF217-AS1, MAPK11, PDE4D, DNAJC9-AS1, COX7A2L, SLC39A3, CEP72, RRN3, QPCTL, RIMS2, PEX16, TMEM68, SAMD4B, SLC47A1, TEX9, ZIM2, BORCS7, UTP18, RPN2, MRM2, ZNF471, APOOL, SLC35A3, SNORA50C,
ALG14, TMEM80, RAB3IL1, ZNF557, ZNF429, ZNF426, MIR3147, PLEKHD1, UBR4, SLC66A1, N4BP2, PSTK, RASD2, CKAP2L, TRMT10B, SNHG28, MARCHF10, PER3, ZNF777, SLC27A2, GPR39, DUSP6, PTH2R, LOC283194, TMEM101,
LENG9, POP4, EDA2R, SBDS, NMUR1, MRPL18, ZNF785, LOC100287846, LTA4H, ATP5ME, TVP23C, USP34, CFAP73, HCAR1, SNRPF, SLC25A15, ZNF783, COL4A1, ZNF829, BBS4, ZNF107, LPAR4, DCAF6, MIPOL1, LCLAT1,
TMEM39B, ZNF510, SAMD9, ADAMTS18, FAM3A, H3C7, DUS4L, THOC7, PLD1, SNHG15, PPM1G, COL27A1, ANP32B, SOX5, MCM2, ZNF622, TFPT, IFIT5, LDAH, PIN4, LINC01465, SSRP1, FNBP4, PNRC2, SLC3A2,
DDX49, LOC100506368, C1R, MRPS14, DUSP15, NRF1, KBTBD11, ELP4, NTAN1, RFC1, PRDX5, ERCC6L, C4orf36, ROBO4, CHGB, GJA3, IFT88, MRPL38, CSNK2A2, SYTL2, PTGES, ULBP1, DYNLT5, VTI1A, ROMO1,
RBL1, XAB2, BHMT2, VPS37A, HGSNAT, ARHGEF40, ANGPTL1, STX17, NFX1, MIR4281, RPAP1, RPUSD2, TDP1, AMN1, EIF2S1, BLOC1S5-TXNDC5, TMSB15A, EIF4E2, RARRES1, SPACA9, CHRNB2, RASA1, HDGFL3, ZNF33B, ZRANB2,
CARINH, CFAP70, E2F5, VPS41, AKT1S1, CCDC62, COPG1, KIF20B, ARMC5, GPATCH3, PTGR2, LMNA, NT5C3B, SLC39A1, IDH3A, CAPN10, PSMA7, PCOTH, RPL17-C18orf32, PLEK2, CCDC82, RAB28, MALSU1, SLC71A2, SETD3,
ZNHIT6, ESYT2, PIP5K1B, MCM5, RRM1, EXOSC1, RWDD4, SYDE2, ATP2C2, ZSCAN30, AGTR1, PEX7, TTC22, MYO9B, GSDMD, RPL23AP7, EXD3, ZFP2, BCO1, NUP188, TSN, MIR933, TMBIM4, UGT3A2, CYFIP1,
CARD8-AS1, FER1L5, CISD3, ZNF70, WIPF3, SNORA14B, H2BC6, LOC646762, BMAL1, ST7-OT4, MIR636, SLCO2A1, MND1, CCDC39, YES1, KCNT2, SNORD68, ADRA2A, DIDO1, TTC27, EFNA4, PRRT1, RNF32-DT, RBSN, TAB3,
MTG2, NDUFB9, ARHGAP19, DNAL4, ERLN, SEPTIN11, TRADD, GGACT, FLT3, GATAD1, GPR3, WBP2NL, MRPL2, RALB, HACD2, LOC100507373, MICOS10-NBL1, VPS28, MRPS31, CDC123, TICRR, DIS3L, DLX1, SPMIP8, ZNF587,
ZNF800, ZFAND4, RTL5, ANKRD30B, CITED1, NMRK1, ZNF620, C12orf75, PLOD3, CHAMP1, TRIP13, TNKS2, TMEM179, VGLL2, PRRT4, FAM117B, DPH5, ZBED6, SDK1, ACOT12, TBCD, GCSH, NDUFS3, ZFP69, SIX5,
SPECC1, SNRPB2, CCT7, RBMS2, STEAP4, BNIP2, TFPI, SLC25A19, DDB1, TMOD2, MIR4288, H2BC21, KLF11, ATAD3A, ZMYM1, INGX, PIGW, SPRED2, GRHL3, BUD31, ANK1, ZNF451, PYGL, AAGAB, LOC344967,
SPG7, LRP11, OLFML2A, GMPPB, GNPTG, FBXO48, UFD1, FPGT, MYOCD, ANKRD45, KL, CYB5R2, LOC286189, LINC02913, FAM66B, ETFA, GSTO2, LOC285626, SMAGP, IFNLR1, IPMK, CFAP97, TSSK6, MTHFD1, GNPAT,
CEP152, ARSK, GADL1, CLIP1, POLR2F, UBTD2, THAP5, ZC3H6, NPFFR1, MCUB, THAP2, FH, EML3, UBE2W, ZNF486, UBN1, LOC100270804, CHTF8, MAGEE2, TNRC6B, EFTUD2, COA6, C19orf47, CYYR1, ERO1A,
WDR18, CNOT8, MPC1, KDM5B, TRERF1, MARCHF5, FAM168B, TTF1, ESPL1, ATG101, NKAIN1, NDUFS4, VCF1, PPARGC1A, AP3M1, SNORA78, GOLGA5, PIK3CA, DDI2, TIMP1, PTCH1, FMO5, OXA1L, SYVN1, ST3GAL1,
HSPA6, TOP2B, WDR7, RFC2, TTLL4, SNX31, NAA15, KDM7A, ASAP3, SEC23A, EFCAB7, GNMT, AGBL5, CACNB4, TRIM37, MIS18A, BUB3, PMM2, ZNF747, GNL3, NUP210, FBXL6, TTC29, TIGD1, LOC100289650,
DMWD, DGAT2, MIR615, CTDP1, VPS13C, ANXA5, STOM, LOC339529, CHURC1-FNTB, ZNF234, JAK1, HJURP, FAM86C1P, CEP85L, SLC35G1, SMARCD3, SNX32, DONSON, ALDH1A3, PHPT1, MOS, PRDX3, ADARB2, NFXL1, TVP23C-CDRT4,
APH1B, KLHL5, HIGD2B, NXPH3, GMDS, DPH3, WDR75, CAT, FAM216A, PGAP6, FLT3LG, SLC7A3, LARP1B, BRIP1, GDPD5, SMIM43, ZNF702P, ATP2A3, ZNF618, SNCAIP, NECTIN3, NSD2, FSTL5, SYNJ2BP, PARG,
SERHL2, ZDHHC8BP, DIRC3, FST, KIRREL2, LOC100131496, NPHP3-ACAD11, CCDC22, COMT, SMC6, ATAD1, TCF7L1, SLC49A4, RABGEF1, SHCBP1, ENPP1, CRELD2, B3GALNT2, MOCS2, GLRA3, SUFU, GLS2, CBLL1, PABPC1L, GRTP1,
LINC01546, CLP1, TMEM214, ATOH1, ZNF398, ALKBH1, FAM241B, GET1, EMC4, EPM2A, QSER1, RBM19, MIR128-2, TLE6, LYSMD2, POFUT2, DPH1, SPTB, LRFN3, PARD3B, FRG1, TSR2, CPLX1, PANX2, ITGB3BP,
CORO2A, MRPS24, RAMP3, RRP7BP, SMYD5, RHBDL2, PGGHG, ULK4, PIGV, LRWD1, RGS2, ESRRA, COL23A1, CASK, PDXDC1, HMGN4, CNTLN, GRAMD1C, C2orf69, ZNF473, CBY1, PSMA3-AS1, MCM10, LOC441666, TCAIM,
CHCHD3, UBE2V2, PSMB1, NCOA2, OCIAD1, EYA3, AP4M1, SMIM7, PHOSPHO2, ABHD1, CCDC144CP, ORC1, RPIA, RFX5, GPR35, EFL1, GTPBP4, MTTP, AQP4, MED12, NME6, LY6S-AS1, ICE2, SNRPD3, MELK,
RFESD, EDEM3, XKRX, RMND5A, EMC7, C12orf42, ALDH5A1, CCDC51, MIR4738, LOC728024, HSD17B7, CPXM1, TULP3, CELF4, ADPRH, INMT-MINDY4, CCDC171, EIF3J, ACAD9, EIF2B2, NUDT13, BZW2, DRAM2, RTF1, CRABP2,
DHFR2, TTPAL, CEP126, UBR7, SIX2, ADAT2, CCBE1, VPS53, ZNF28, UQCRQ, TBC1D31, SMIM10L2B, ING3, SYT2, VMA12, WDR4, APEX2, CCDC61, MRPL45P2, JMJD7-PLA2G4B, PBK, SACK1G, HMGCLL1, FBXL22, PBX3,
EPB41L4A, TARS2, MIR1470, ALDH18A1, DNAJC19, SOX30, DTL, CA14, HCCS, HES4, PGAM2, CIMIP6, MEX3B, GOLT1A, AAR2, GNRHR2, LNX2, RAD17, SLC2A4RG, ZNG1E, CHRNA7, ABCC1, TGFBI, ETFB, NCBP2,
LONRF1, RCBTB1, ZNF30, FBXO3, CD8A, RNFT2, WDR45B, PC, RNF169, DNAJC17, USP49, LINC00323, PLXNC1, GDF7, TCTN2, STAU2, ZNF724, NDUFAF7, ZC3HAV1L, HDAC6, CHMP1A, EML4, HSD17B12, UTP4, ALKAL1,
GMEB2, LYRM4, MCM7, ZNF302, SNORD15A, COQ9, TUT4, SPG21, SLC7A6OS, ATP8B1, RRP9, SUCLG2, GNPDA1, USP20, COQ3, ANKRD6, TTLL6, CDC6, RBM25, DEXI, CKAP5, SNAPC1, MLKL, JMJD4, MED22,
KTN1-AS1, TIAM1, DNAJC22, ZNF878, FRAT2, BRCA1, LOC100630918, YJU2B, GPR176, PRLHR, SFXN1, MIR718, RTKN2, PDXDC2P-NPIPB14P, NOCT, MTRF1, TMUB2, MED16, BCAN, DCDC1, RBFA, SS18L2, NXN, PRDM15, RUSF1,
CFAP119, TBCE, AMDHD2, USP32, GORAB, SLC10A6, MTBP, REXO4, GNE, DUT, WDR6, PROX1, GNB1, FZD10, STX1B, RRAGD, ING4, SMG9, GNL2, TBC1D9B, IRS4, PRPF38A, SLC35F3, TMEM161B, ZNF492,
PHF19, INTS4, ZBBX, MTMR7, SNAP23, MIR1181, NUDT18, RAB23, C1S, APAF1, C5orf15, FAM86EP, ATRIP, SLC25A48, RPP38-DT, ADPRM, LOC339874, RABL2A, BCKDHA, PRPF40A, RNF31, SDF2, LOC100505715, TMEM230, CANX,
CEP135, TIMM21, MIR3184, NETO1, COL24A1, DDOST, NVL, MIR3178, GAB3, TTC14, CFAP100, PDAP1, TLCD4-RWDD3, SPIN2A, DUSP4, TSHR, PPP1R7, TBCB, CNOT6L, PITHD1, MAGOH, SLC39A8, MIR34C, ZDHHC4, EHMT1,
TPPP, HMGXB4, EMSY, TMEM63B, SERGEF, H2BC18, CEACAM1, FKBP3, MYZAP, ARHGEF28, RETREG2, CATSPERT, MFSD2A, SMYD2, NUDT17, CHUK, DTWD2, SAMD12, COMMD3, EPHX4, PIGK, PSMD9, DERL3, FREM2, SVEP1,
PARP9, NIPSNAP1, LINC01550, DPY19L2P2, PHF24, ERI2, SERHL, TNFSF4, BLOC1S5, CCDC89, POLR2K, DOK1, SLC38A10, GLT1D1, UFSP1, VPS37C, SLC27A4, MIR4479, C1QTNF2, COMMD3-BMI1, MOXD1, STRADB, PBLD, PTRHD1, MIR4519,
FAM114A2, TUFT1, NPHP3, LOC200726, NUDT22, LRRK2, LOC150776, PEG3, ST6GALNAC1, LOC100507346, MTRR, NDUFA2, NLRP14, IDH3G, ACBD4, ARHGAP12, PAQR9, YBX1, TFPI2, TESK1, DESI1, CPVL, DHX38, MSTN, P3H4,
MMRN2, CTSF, TM4SF18, PLCXD1, NUDT21, HYAL3, USP1, FLII, BTAF1, TMEM176A, RBBP4, ENKUR, ENHO, LINC03042, ORMDL1, ARHGEF39, MVB12A, BBS1, AFDN-DT, ATRX, CCDC81, SYCE2, CR2, SEPTIN9, POM121C,
ATG2A, MED6, EOGT, HMSD, CCAR1, GREB1L, UGDH, LPIN3, DRD5, SLC30A3, RAET1K, SDHAF4, PRR12, FLJ30679, USP15, PLCG2, MIR4322, DHRS4L2, TRIM38, SMARCE1, PCIF1, TRABD2A, ACER2, UBE2M, KLHL33,
SLC25A1, USP21, SPOUT1, ZDHHC1, SELL, ITM2A, TMEM175, BRME1, SMAD2, VPS25, FBLL1, GLT8D2, PIAS3, ARFRP1, ZNF428, IMPA2, CARM1, SETDB1, NLRX1, HPSE, FHIP1A, TTLL12, DIRAS3, KCND1, NIPAL2,
CA5B, SGSH, HGS, OSTM1, FRAS1, POU6F1, CABIN1, ZNF35, BTN3A3, TGFBR2, VTA1, DAPP1, CEMP1, ZNF420, KCMF1, REX1BD, TEAD2, RSPRY1, GABPA, DNAJA3, SNORD116-8, ABHD5, TIMM8B, EEF1G, SPINDOC
